Carcinoma, Papillary
Homo sapiens, Harmonizome dataset DisGeNET Gene-Disease Associations

Link: https://www.disgenet.org/browser/0/1/0/C0007133
Set type: disease
Association: gene-disease associations curated from genetic association studies
Measurement: genetic association by data aggregation from genome-wide association and other genetic association studies

Genes (216):
HSP90AA1, ENO2, KRAS, DPP4, FLT4, NTRK1, GNAS, AQP4, TGFA, ZFP42, SMUG1, KIT, TSHR, IDH2, CRP, INTS2, MUC1, GOT2, ACTB, RABGEF1, KLK10, GDE1, PTCH1, LGALS3, SNAI1,
HRAS, TSHZ1, TAS2R4, F9, KATNB1, NKX2-1, RBL1, ADCYAP1, ANXA1, ERBB2, ESR1, GFM1, FOSL1, MDM2, MAD2L1, SLC2A1, HDAC6, CDKN2A, CIB1, MT-CO3, MIB1, RPE65, QPCT, MT-CO1, PAX8,
PLK1, CD44, KLK6, REXO1, PTGS1, PDGFC, UVRAG, SETD2, NAA15, LGALS1, CDKN2B, CLUH, MMP1, MKI67, VHL, NPC2, GRP, PDCD4, PSMG1, RUNX2, SRF, PTCH2, STAT3, CDH1, FUT4,
TACSTD2, S100A1, LUM, DLEU7, CLU, TG, TSTD1, TAF1, FGFR3, PIGU, TERF2IP, CD82, AKAP9, ZRANB2, SSTR2, ABL1, GPLD1, CLDN3, SDC2, TSC1, B3GAT1, SERPINA1, GSTO1, CTSL, S100A4,
NNMT, EIF4E, MZB1, HDAC2, HDAC1, GPC3, NOTCH1, BRAF, FAP, TERT, SFN, F11R, TPO, NME1, KLF6, ALK, TIE1, NEURL1, VTCN1, CLDN4, IL6, TP53, SULT4A1, KRT17, TTR,
RAP1A, RET, GSTP1, NRAS, APC, SLC5A5, FN1, SCGB2A1, VEGFA, ADCYAP1R1, TPM3, FGFR2, INSR, SLC2A3, TJP1, S100A10, MT-CO2, PIK3CA, BMI1, HIF1A, INSL3, CTSB, GAPDH, ERBIN, DUSP2,
FGF3, MUC16, MDK, NUPR1, NEU1, KLK1, EMD, CCDC80, VEGFC, LMNA, PSCA, BRCA1, CGA, FLT1, TAS2R38, HSPA4, KRT19, KRT7, CDKN1B, SMARCA4, ASAH1, HPSE, NCAM1, TP63, SGSM3,
SLC26A4, FLCN, ADCY1, MRO, TTF1, PTEN, HMGA2, FUT8, HSPG2, NDUFA13, SNAP25, CTNNB1, HLTF, EIF2S1, NAA10, COPS5, ITGB4, CREB1, KDR, CCND1, NCOA4, MYB, MET, IGF1, PTGS2,
MLH1, CKAP4, PPARG, THRB, SYP, EPCAM, SNAI2, BRCA2, GAS6, BCL2, TMPO, NAPSA, FAS, CYP1A1, TRPS1, CCDC6
